Organism: Homo sapiens
Source: Probes & Drugs

Targets (13):
- CYP2D6 (cytochrome P450 family 2 subfamily D member 6 (gene/pseudogene)): biochemical pActivity 5.3
- HPGD (15-hydroxyprostaglandin dehydrogenase): biochemical pActivity 4.5
- KDM4E (lysine demethylase 4E): biochemical pActivity 4.5
- FFP: biochemical pActivity 4.35
- MAPT (microtubule associated protein tau): biochemical pActivity 4.8
- CYP2C19 (cytochrome P450 family 2 subfamily C member 19): biochemical pActivity 5.8
- NPSR1 (neuropeptide S receptor 1): biochemical pActivity 4.9
- CYP2C9 (cytochrome P450 family 2 subfamily C member 9): biochemical pActivity 5.75
- CYP1A2 (cytochrome P450 family 1 subfamily A member 2): biochemical pActivity 5.8
- ALDH1A1 (aldehyde dehydrogenase 1 family member A1): biochemical pActivity 4.4
- CYP3A4 (cytochrome P450 family 3 subfamily A member 4): biochemical pActivity 5.0
- TGR: biochemical pActivity 4.4
- RORC (RAR related orphan receptor C): biochemical pActivity 4.8

Compound: PD233379
